# pop-1 (Protein pop-1)

Organism: Caenorhabditis elegans
Source: ChIP-Atlas target genes
Method: ChIP-seq peaks within 1 kb of the transcription start site, averaged over public experiments; at most 1,000 genes are listed

Genes ranked by mean peak score (436):
Y57G11C.8, Y62E10A.3, C26H9A.3, Y80D4G.2, K08D8.6, K08D8.1, clec-9, trf-2, Y51B9A.5, fbxa-75, Y8A9A.2, sre-47, clc-23, ZK1053.2, clec-223, Y1A5A.1, C36E8.6, frm-7, F55C5.17, C53C11.4, elk-2, Y41E3.13, sre-23, pck-2, Y23H5B.3,
age-1, srh-246, C04A11.5, asp-19, Y47H10A.4, T02E1.2, col-181, twk-5, fbxa-221, mlcd-1, pdl-1, gcy-33, cpr-9, F28H6.7, mpk-2, atx-2, ecps-1, spcs-3, K12H4.6, K12H4.5, K12H4.3, T13C5.6, C14F11.7, C17H11.4, mrps-28,
sec-15, C28G1.2, snx-17, F55A11.6, cye-1, wrt-3, Y105C5A.10, T27A3.8, Y53F4B.26, rgs-8.2, haf-9, F39E9.14, col-85, wdr-83, ets-5, fbxl-4, egl-17, cfim-2, D1046.2, klp-6, mom-1, lev-9, ints-8, nhr-141, M02F4.2,
nhr-255, irld-1, ears-2, uncp-18, R11.4, nmad-1, hach-1, W02D3.4, W02D3.13, F09E5.8, vps-39, twk-48, nfm-1, anmt-2, W01D2.3, rnf-121, C16C10.4, F44E7.4, C01C4.3, C46F11.4, ZK1321.4, pcrg-1, E04F6.6, spe-48, spgt-1,
unc-58, ZK622.4, W09G10.9, chst-1, C41C4.9, C04A2.15, krr-1, gei-6, rpl-3, gst-27, gst-26, cpt-3, C55C3.8, sor-3, spe-15, D2096.7, tba-7, F22G12.4, set-25, mec-6, Y106G6E.8, plrg-1, F39G3.3, smvt-1, tasp-1,
rnf-113, K01G5.10, sre-1, nas-10, B0495.9, ccdc-47, rocf-1, pqn-71, Y75B12B.11, C14B9.3, pph-5, ZK816.3, unc-85, sws-1, spd-5, npp-6, mrps-35, F12D9.2, tpra-1, sao-1, ins-13, algn-13, R10D12.13, C04C11.25, eif-3.C,
Y57G11C.22, npp-8, etfr-1, rpl-15, K11H12.8, K11H12.1, egg-5, B0284.3, oac-12, usp-4, R148.3, dos-1, col-185, clec-126, pot-3, tre-1, dad-1, fld-1, dnj-29, ndua-2, flp-23, ppat-1, aqp-9, mpc-1, Y22D7AL.6,
R07E5.11, K05C4.7, swsn-3, F08G2.5, spig-12, hsp-60, Y22D7AL.10, ZC262.7, mrck-1, sms-3, cblc-1, ZK546.2, ZK546.19, T04D3.8, Y65A5A.1, nhr-41, mdt-26, ift-43, fut-3, thum-1, rps-28, Y41D4B.4, ser-2, fbxc-44, C16A11.2,
npp-18, eel-1, dhs-8, ZK1248.17, H41C03.3, C16B8.3, ttc-7, ddp-1, his-66, his-65, his-58, his-57, his-47, cyp-31A2, M04B2.7, npp-14, cel-1, Y38E10A.24, Y38E10A.22, mdf-2, F21H12.3, Y73F4A.1, cox-6A, T26C11.2, mpz-3,
his-68, his-67, alg-5, rgs-8.1, ftt-2, nlp-4, F59C6.18, frm-5.2, AH10.2, his-18, his-17, frpr-13, supr-1, dnj-28, Y53F4B.7, mtss-1, mig-22, his-56, his-55, his-46, his-45, cbp-1, sas-5, piit-1, his-4,
his-3, daf-19, his-50, his-49, his-28, his-27, K06C4.1, F07B7.8, Y70C5C.1, F13H8.2, miz-1, rpl-18A, cyc-2.1, Y17G9B.5, C35E7.9, uba-5, clec-53, K02C4.2, his-6, his-5, bet-2, F31B12.3, B0035.21, nrde-2, atad-3,
gly-13, B0416.7, fbxl-2, sri-5, rsr-1, T10B5.3, Y4C6B.3, C50F7.5, Y71A12B.12, simr-1, psmd-9, hrpl-1, C44B7.11, C06A5.3, ajm-1, mel-46, lsy-13, try-3, spat-3, prp-19, emb-1, best-9, K10D2.5, F54D5.5, mdt-6,
Y57E12AL.6, Y57E12AL.1, srd-44, smg-2, haf-6, clec-122, K01A12.3, C29F7.2, fust-1, spc-1, his-62, his-61, bag-1, tos-1, serp-1.1, mma-1, Y43D4A.5, ztf-20, Y46G5A.36, lim-8, hecw-1, Y55F3BR.6, elmd-1, B0457.4, Y76B12C.6,
klp-18, cogc-2, nhr-225, Y54G2A.45, gcy-35, T04D3.5, F59C12.4, srh-269, sec-61.G, mans-3, ftn-1, T06E4.7, idpc-4, F32D8.13, rps-24, his-60, his-59, hil-7, kola-3, tba-1, cox-5B, ZK622.1, M01F1.9, F22B7.9, eat-16,
T25E4.1, rfgp-1, sms-2, his-64, his-63, Y17D7B.10, gtnt-47, czw-1, F20D12.12, F13C5.2, nuo-2, T10E9.14, T23B3.5, pdhk-2, Y48E1C.2, egl-30, C53H9.4, Y51F10.4, tag-340, snr-4, nhl-2, F09C8.2, his-54, his-53, his-52,
his-51, his-22, his-21, his-20, his-19, eif-2Bgamma, unc-37, sipa-1, nhr-247, M04C7.3, vps-25, his-32, his-31, gei-4, W06H8.6, ZC412.9, H12D21.2, saeg-1, W07G1.1, myrf-1, tnt-3, his-48, ZK154.6, ZK154.5, arf-1,
unc-86, Y17D7C.2, asp-1, F46H5.2, H39E23.3, K09E3.2, pqn-87, let-526, F48C1.3, dpy-7, ZC395.11, cysl-2, atgp-2, zig-9, unc-115, ptc-1, K05F1.6, gldi-2, hmp-1, dock-11, tub-2, scm-1, Y71G12A.5, T22B7.7, T05B9.1,
F21C10.10, C06A6.2, Y39E4B.6, syd-2, ssq-4, col-36, abu-5, T28H11.7, hmp-2, bar-1, zmp-1
